# Microglia cells, Brain

Organism: Pan troglodytes
Source: singleCellBase
Tissue: Brain

Markers, PMID 32424074 (24):
A2M, AIF1, C1QB, C1QC, C3, CD74, CSF1R, CX3CR1, GAD2, HLA-DRA, ITGAM, ITGAX, LAPTM5, MBP, MOBP, PCP4, PENK, PTPRC, SLC17A7, SPP1, TAC1, TIAM1, TIMP1, TYROBP

Papers: Single-cell-resolution transcriptome map of Human, chimpanzee, bonobo, and macaque brains
